# cellular response to oxidised low-density lipoprotein particle stimulus

Organism: Macaca mulatta
Source: Gene Ontology annotations
Aspect: biological process
Evidence codes: IEA electronic annotation

Any process that results in a change in state or activity of a cell (in terms of movement, secretion, enzyme production, gene expression, etc.) as a result of an oxidized lipoprotein particle stimulus.

Genes annotated directly: involved in, IEA (9):
ADTRP AKT1 CD36 MIA3 MYD88 TICAM1 TLR4 TLR6 TREM2

Identifier: GO:0140052
Synonyms: cellular response to ox-LDL particle stimulus; cellular response to oxidised LDL particle stimulus; cellular response to oxidized LDL particle stimulus; cellular response to oxidized low-density lipoprotein particle stimulus; cellular response to oxLDL particle stimulus
Parent terms: is a cellular response to low-density lipoprotein particle stimulus
